microRNA set: cardioblast differentiation (GO:0010002)
Species: Mus musculus
Database: miEAA, GO Annotations indirect mature

microRNAs (17):
- mmu-miR-1192
- mmu-miR-141-3p
- mmu-miR-145a-5p
- mmu-miR-199a-5p
- mmu-miR-200a-3p
- mmu-miR-2136
- mmu-miR-23a-3p
- mmu-miR-23b-3p
- mmu-miR-29a-3p
- mmu-miR-29b-3p
- mmu-miR-31-5p
- mmu-miR-335-3p
- mmu-miR-466d-5p
- mmu-miR-466i-5p
- mmu-miR-466k
- mmu-miR-466l-5p
- mmu-miR-495-3p
